# Hyperglycemia, Postprandial

Organism: Homo sapiens
Source: Harmonizome dataset DisGeNET Gene-Phenotype Associations
Set type: phenotype
Association: gene-phenotype associations curated from genetic association studies
Measurement: genetic association by data aggregation from genome-wide association and other genetic association studies

Genes (37):
GYS2 GCK SHPK NQO1 PRKAR1A INS HSD11B1 PRDX4 PTGS2 NOS3 AGER NFE2L2 CD163 COL3A1 FCGR3B LEPR GCG INSR PRKCB HMGA1 GPX1 SIM1 IL6 GABRA3 CACNA1S
KCNE3 CCL2 SP1 CD40 IRS2 LEP KCNJ18 HNF1A SCN4A ADIPOQ ITGAM FBN1

Link: https://www.disgenet.org/browser/0/1/0/C1855520
